Organism: Homo sapiens
Source: HGNC gene groups

Members (4):
- CTRC (chymotrypsin C)
- CTRB2 (chymotrypsinogen B2)
- CTRB1 (chymotrypsinogen B1)
- CTRL (chymotrypsin like)

Gene group: Chymotrypsins (CTR)
References: PMID:31505212, PMID:37604733.
Identifier: HGNC group 2288
